microRNA set: NONHSAG000975
Species: Homo sapiens
Database: miEAA, NPInter mature

microRNAs (9):
hsa-miR-760, hsa-miR-338-3p, hsa-miR-378c, hsa-miR-378e, hsa-miR-138-2-3p, hsa-miR-378d, hsa-miR-378h, hsa-miR-378a-5p, hsa-miR-378f
